PMC7614775-EMS178742-supplement-Proteomics Table 1.pdf-201-ZNF318 ZNF318
Homo sapiens, Enrichr library Rummagene transcription factors

Study: PMC7614775
Set type: gene sets mined from supplementary tables of open-access papers
Resource: https://rummagene.com/

Genes (55):
- ADSL (adenylosuccinate lyase)
- AFG3L2 (AFG3 like matrix AAA peptidase subunit 2)
- ANKRD12 (ankyrin repeat domain 12)
- ANP32E (acidic nuclear phosphoprotein 32 family member E)
- ATXN1L (ataxin 1 like)
- ATXN2 (ataxin 2)
- CARMIL1 (capping protein regulator and myosin 1 linker 1)
- CDAN1 (codanin 1)
- CEP164 (centrosomal protein 164)
- CNOT9 (CCR4-NOT transcription complex subunit 9)
- CRACR2A (calcium release activated channel regulator 2A)
- CREBBP (CREB binding lysine acetyltransferase)
- DOCK10 (dedicator of cytokinesis 10)
- DOP1B (DOP1 leucine zipper like protein B)
- EP300 (EP300 lysine acetyltransferase)
- GCLM (glutamate-cysteine ligase modifier subunit)
- GFUS (GDP-L-fucose synthase)
- GIMAP8 (GTPase, IMAP family member 8)
- GSR (glutathione-disulfide reductase)
- GZMB (granzyme B)
- GZMH (granzyme H)
- HCK (HCK proto-oncogene, Src family tyrosine kinase)
- INTS11 (integrator complex subunit 11)
- ISCU (iron-sulfur cluster assembly enzyme)
- KLC1 (kinesin light chain 1)
- LRRC47 (leucine rich repeat containing 47)
- LRRK2 (leucine rich repeat kinase 2)
- MED31 (mediator complex subunit 31)
- MORF4L2 (mortality factor 4 like 2)
- NCAPG (non-SMC condensin I complex subunit G)
- NCOA7 (nuclear receptor coactivator 7)
- NEK6 (NIMA related kinase 6)
- PCBP1 (poly(rC) binding protein 1)
- PDIA5 (protein disulfide isomerase family A member 5)
- PPIA (peptidylprolyl isomerase A)
- PPWD1 (peptidylprolyl isomerase domain and WD repeat containing 1)
- PTPRF (protein tyrosine phosphatase receptor type F)
- RAI1 (retinoic acid induced 1)
- RASSF4 (Ras association domain family member 4)
- RBL2 (RB transcriptional corepressor like 2)
- RNF166 (ring finger protein 166)
- RNF169 (ring finger protein 169)
- RPL12 (ribosomal protein L12)
- SASH1 (SAM and SH3 domain containing 1)
- SUPT16H (SPT16 homolog, facilitates chromatin remodeling subunit)
- SYNE1 (spectrin repeat containing nuclear envelope protein 1)
- SYNE2 (spectrin repeat containing nuclear envelope protein 2)
- TAPT1 (transmembrane anterior posterior transformation 1)
- TARS3 (threonyl-tRNA synthetase 3)
- TBC1D2 (TBC1 domain family member 2)
- TGFBRAP1 (transforming growth factor beta receptor associated protein 1)
- TRANK1 (tetratricopeptide repeat and ankyrin repeat containing 1)
- UBA2 (ubiquitin like modifier activating enzyme 2)
- VPS35L (VPS35 endosomal protein sorting factor like)
- WDFY4 (WDFY family member 4)
